# decreased body size (part 1 of 3)

Organism: Mus musculus
Source: Mouse Genome Informatics, Mammalian Phenotype annotations of single-gene genotypes
Further genes annotated only to more specific terms: 1569

smaller than average body weight, height and/or length of an organism compared to controls

Genes whose perturbation gives this phenotype (1216):
- Aars1 (alanyl-tRNA synthetase 1): Aars1<sti>/Aars1<tm1Slac> PMID:25422440; Aars1<sti>/Aars1<tm1.1Slac> PMID:25422440
- Abca1: Abca1<tm1Wpfl>/Abca1<tm1Wpfl> PMID:10980140
- Abcg5: Abcg5<trac>/Abcg5<trac> PMID:19846887
- Abhd16a: Abhd16a<tm1a(EUCOMM)Wtsi>/Abhd16a<tm1a(EUCOMM)Wtsi> PMID:25580854
- Abl1: Abl1<tm1Mlg>/Abl1<tm1Mlg> PMID:8700526; Abl1<tm2.2Goff>/Abl1<tm2.2Goff> PMID:20980600
- Ache: Ache<tm3Pata>/Ache<tm3Pata> PMID:16289062; Ache<tm4Pata>/Ache<tm4Pata> PMID:16289062; Ache<tm4Pata>/Ache<tm4Pata> PMID:19357277
- Acp1: Acp1<tm1Lex>/Acp1<tm1Lex>
- Acta1 (actin alpha 1, skeletal muscle): Acta1<tm1Jll>/Acta1<tm1Jll> PMID:12138199
- Actb: Actb<tm2Npa>/Actb<+> PMID:17987666
- Actc1: Actc1<tm1Jll>/Actc1<tm1Jll> PMID:9114002
- Adam17: Adam17<tm1Imx>/Adam17<tm1Imx> PMID:9812885
- Adam22: Adam22<tm1Sag>/Adam22<tm1Sag> PMID:15876356
- Adamts10: Adamts10<em1Cbal>/Adamts10<em1Cbal> PMID:30060141; Adamts10<em1Jku>/Adamts10<em1Jku> PMID:34424262
- Adamts17: Adamts17<tm1.2Taks>/Adamts17<tm1.2Taks> PMID:31201465
- Adamts18: Adamts18<tm1.1Wzha>/Adamts18<tm1.1Wzha> PMID:28145888
- Adar: Adar<em1Stsn>/Adar<tm1Olds> PMID:34343497; Adar<em3Qwan>/Adar<em3Qwan> PMID:34332594
- Adcy8: Adcy8<tm1Ljm>/Adcy8<tm1Ljm> PMID:10864938
- Add1: Add1<tm1Llp>/Add1<tm1Llp> PMID:18723693
- Adgrg6: Adgrg6<tm1Lex>/Adgrg6<tm1Lex> PMID:21613327; Adgrg6<em1Jlp>/Adgrg6<em1Jlp> PMID:34767447
- Adk: Adk<tm1Bois>/Adk<tm1Bois> PMID:11997462
- Aff1: Aff1<Rob>/Aff1<+> PMID:12629167; Aff1<tm1Cim>/Aff1<tm1Cim> PMID:10887138
- Aff2: Aff2<tm1Dln>/Y PMID:11923441
- Afg3l2: Afg3l2<par>/Afg3l2<par> PMID:18337413; Afg3l2<Emv66>/Afg3l2<Emv66> PMID:18337413
- Agpat1: Agpat1<em1Andm>/Agpat1<em1Andm>
- Agpat2: Agpat2<Gt(OST438470)Lex>/Agpat2<Gt(OST438470)Lex> PMID:21051554
- Agrn: Agrn<nmf380>/Agrn<nmf380> PMID:21890498
- Agt: Agt<tm1Afu>/Agt<tm1Afu> PMID:7989296
- Agtpbp1: Agtpbp1<pcd-8J>/Agtpbp1<pcd-8J>; Agtpbp1<m2Btlr>/Agtpbp1<m2Btlr>
- Ahi1: Ahi1<tm1Jgg>/Ahi1<tm1Jgg> PMID:20081859; Ahi1<tm1Jgg>/Ahi1<tm1Jgg> PMID:21623382
- ahlg: ahlg/ahlg
- Aifm1: Aifm1<Hq>/Aifm1<Hq> PMID:18791645; Aifm1<Hq>/Y PMID:18791645
- Akap11: Akap11<tm1.2Jsco>/Akap11<tm1.2Jsco> PMID:27402760
- Akna: Akna<tm1Mak>/Akna<tm1Mak> PMID:21606955
- Akt1: Akt1<tm1Hem>/Akt1<tm1Hem> PMID:12783884; Akt1<tm1Mbb>/Akt1<tm1Mbb> PMID:15713641; Akt1<tm2.1Mbb>/Akt1<tm2.1Mbb> PMID:22037765
- Aldh1a2: Aldh1a2<tm1Dll>/Aldh1a2<tm1Dll> PMID:12563036; Aldh1a2<tm1Dll>/Aldh1a2<tm1Ipc> PMID:12563036
- Aldob: Aldob<tm1(KOMP)Vlcg>/Aldob<tm1(KOMP)Vlcg> PMID:25637246
- Alk: Alk<tm2.1Ics>/Alk<tm2.1Ics> PMID:24811761
- Alm: Alm/Alm<+> PMID:3209064
- Alpl: Alpl<tm1Sor>/Alpl<tm1Sor> PMID:7550313
- Ank1: Ank1<nb>/Ank1<nb>; Ank1<pale>/Ank1<pale>; Ank1<nb>/Ank1<nb> PMID:6763106; 1 more
- Ankrd46: Ankrd46<em1Tmg>/Ankrd46<em1Tmg>
- Anp32b: Anp32b<tm1Mak>/Anp32b<tm1Mak> PMID:21636789
- Ap1g1: Ap1g1<tm1Schu>/Ap1g1<+> PMID:10026148
- Ap3d1 (adaptor-related protein complex 3, delta 1 subunit): Ap3d1<mh-4J>/Ap3d1<mh-4J>
- Apc: Apc<tm1Rfo>/Apc<tm1Rfo> PMID:10346819
- Aprt (adenine phosphoribosyl transferase): Aprt<tm1Dwm>/Aprt<tm1Dwm> PMID:8864750; Aprt<tm1Vri>/Aprt<tm1Vri> PMID:9776749
- Aqp2 (aquaporin 2): Aqp2<cph>/Aqp2<cph> PMID:16641094
- Ar: Ar<tm4(AR)Dmr>/Y PMID:16981011
- Araf: Araf<tm1Mmc>/Araf<tm1Mmc> PMID:8805280; Araf<tm1Mmc>/Y PMID:8805280
- Arhgap35: Arhgap35<tm1Jset>/Arhgap35<tm1Jset> PMID:11044403
- Arhgap5: Arhgap5<tm1Jset>/Arhgap5<tm1Jset> PMID:12015964
- Arid1b: Arid1b<em1Hzhu>/Arid1b<+> PMID:28695822
- Arid3a: Arid3a<tm1Pwt>/Arid3a<tm1Pwt> PMID:21199920
- Arid5b: Arid5b<tm1Pjh>/Arid5b<tm1Pjh> PMID:11483573; Arid5b<tm1Whit>/Arid5b<tm1Whit> PMID:24276541
- Arih2: Arih2<tm1Mak>/Arih2<tm1Mak> PMID:23179078
- Arl3: Arl3<Gt(OST263303)Lex>/Arl3<Gt(OST263303)Lex> PMID:16565502
- Armc5: Armc5<tm1Stra>/Armc5<tm1Stra> PMID:28911199
- Arpc3: Arpc3<Tn(sb-lacZ,GFP)T5.117Jtak>/Arpc3<Tn(sb-lacZ,GFP)T5.117Jtak> PMID:14645530
- Arrdc3: Arrdc3<Gt(CSE513)Byg>/Arrdc3<Gt(CSE513)Byg> PMID:23236378; Arrdc3<Gt(CSE513)Byg>/Arrdc3<+> PMID:23236378
- Arsb (arylsulfatase B): Arsb<m1J>/Arsb<m1J>
- Ash1l: Ash1l<Gt(AL0395)Wtsi>/Ash1l<Gt(AL0395)Wtsi> PMID:26333994
- Aspa: Aspa<nur7>/Aspa<nur7> PMID:12955145; Aspa<tm1a(EUCOMM)Wtsi>/Aspa<tm1a(EUCOMM)Wtsi> PMID:21625469
- Ass1: Ass1<fold>/Ass1<fold>
- Asxl1: Asxl1<tm1.1Mjxu>/Asxl1<tm1.1Mjxu> PMID:24255920
- Atad1: Atad1<tm1.1Vdaw>/Atad1<tm1.1Vdaw> PMID:21496646
- Atad2b (ATPase family, AAA domain containing 2B): Atad2b<Tg(Tyr)2295B-4Ove>/Atad2b<Tg(Tyr)2295B-4Ove>
- Atcay: Atcay<ji-hes>/Atcay<ji-hes>; Atcay<ji-hes2J>/Atcay<ji-hes2J>
- Atf4: Atf4<tm1Jml>/Atf4<tm1Jml> PMID:10885750
- Atm: Atm<tm1Awb>/Atm<tm1Awb> PMID:8689683; Atm<tm1Led>/Atm<tm1Led> PMID:8917548; Atm<tm1Mfl>/Atm<tm1Mfl> PMID:11389091
- Atox1: Atox1<Gt(IRESBetageo)3Pgr>/Atox1<Gt(IRESBetageo)3Pgr> PMID:11391006
- Atp1a3: Atp1a3<Myk>/Atp1a3<+> PMID:19666602; Atp1a3<tm1Mika>/Atp1a3<+> PMID:30071271
- Atp2b2: Atp2b2<Obv>/Atp2b2<Obv> PMID:18974863; Atp2b2<Tmy>/Atp2b2<Tmy> PMID:20826782
- Atp6v0a4: Atp6v0a4<tm1.1Fekf>/Atp6v0a4<tm1.1Fekf> PMID:22872862
- Atp7a: Atp7a<Mo-blo>/Y; Atp7a<Mo-blo>/Atp7a<+>; Atp7a<Mo-blo>/Atp7a<Mo-blo>
- Atp8a2: Atp8a2<wl-vmd>/Atp8a2<wl-vmd> PMID:1634998; Atp8a2<tm1Rsmy>/Atp8a2<tm1Rsmy> PMID:24413176
- Atpaf1: Atpaf1<em1Cya>/Atpaf1<em1Cya> PMID:34375736
- Atxn1l: Atxn1l<tm2.1Hzo>/Atxn1l<tm2.1Hzo> PMID:22014525
- awg: awg<Tg(GBts1env)832Pkw>/awg<Tg(GBts1env)832Pkw>
- b2b2739Clo: b2b2739Clo/b2b2739Clo
- b2b2966Clo: b2b2966Clo/b2b2966Clo
- B3glct: B3glct<tm1b(KOMP)Wtsi>/B3glct<tm1b(KOMP)Wtsi> PMID:31600785; B3glct<tm1.2Nari>/B3glct<tm1.2Nari> PMID:31600785
- baln3: baln3/baln3
- baln4: baln4/baln4
- baln5: baln5/baln5
- BAP028: BAP028/BAP028 PMID:22527485
- BAP030: BAP030/BAP030 PMID:22527485
- Baz1b: Baz1b<MommeD10>/Baz1b<MommeD10> PMID:19099580
- Bbs2: Bbs2<tm1Vcs>/Bbs2<tm1Vcs> PMID:15539463
- Bbs4: Bbs4<Gt1Nk>/Bbs4<Gt1Nk> PMID:16794820
- Bckdk: Bckdk<Gt(VICT48)710Lex>/Bckdk<Gt(VICT48)710Lex> PMID:16875466
- Bcl2: Bcl2<tm1Dlo>/Bcl2<tm1Dlo> PMID:8170972; Bcl2<tm1Sjk>/Bcl2<tm1Sjk> PMID:8402909; Bcl2<tm1Mpin>/Bcl2<tm1Mpin> PMID:8755480; 2 more
- Bcl6: Bcl6<tm1Htno>/Bcl6<tm1Htno> PMID:10533607; Bcl6<tm2Rdf>/Bcl6<tm2Rdf> PMID:23455674
- Bclaf1: Bclaf1<tm1Raz>/Bclaf1<tm1Raz> PMID:19008920
- bd: bd/bd PMID:893991
- bdd: bdd/bdd
- Bdnf: Bdnf<tm1Jae>/Bdnf<tm1Jae> PMID:8139657; Bdnf<tm1Lfr>/Bdnf<tm1Lfr> PMID:10363708
- Bicc1: Bicc1<jcpk-bpk>/Bicc1<jcpk-bpk> PMID:8887273; Bicc1<jcpk>/Bicc1<jcpk> PMID:1557392
- Bicra: Bicra<em2Hzhg>/Bicra<+> PMID:36745292
- Blmh: Blmh<tm1Geh>/Blmh<tm1Geh> PMID:10200322
- Bmal1: Bmal1<tm1Bra>/Bmal1<tm1Bra> PMID:16847346
- Bmi1: Bmi1<tm1Brn>/Bmi1<tm1Brn> PMID:7926765
- Bmp5: Bmp5<se>/Bmp5<se> PMID:7710253; Bmp5<se>/Bmp5<se> PMID:24539717; Bmp5<se>/Bmp5<se>
- Bmp6: Bmp6<tm1Lex>/Bmp6<tm1Lex>
- Bmp7: Bmp7<tm1Kry>/Bmp7<tm1Kry> PMID:7590255
- bpck: bpck/bpck PMID:19211713
- BPL006: BPL006/BPL006 PMID:22527485
- BPL007: BPL007/BPL007 PMID:22527485
- BPL008: BPL008/BPL008 PMID:22527485
- Br: Br/Br<+>
- Braf: Braf<tm1Bbd>/Braf<+> PMID:21383153
- Brca2: Brca2<tm2.1Sks>/Brca2<tm1Brd> PMID:35365640
- Bscl2: Bscl2<tm1.2Gliu>/Bscl2<tm1.2Gliu> PMID:21551454; Bscl2<tm1.1Lchan>/Bscl2<tm1.1Lchan> PMID:22269949
- Bsnd: Bsnd<tm1Suc>/Bsnd<tm1Suc> PMID:21593186
- Bsx: Bsx<tm1Aoh>/Bsx<tm1Aoh> PMID:17485440; Bsx<tm2Aoh>/Bsx<tm2Aoh> PMID:17485440
- Ca2: Car2<tm1(KOMP)Vlcg>/Car2<tm1(KOMP)Vlcg> PMID:25143453
- Ca5a: Car5a<tm1Sly>/Car5a<tm1Sly> PMID:23589845
- Cacna1a: Cacna1a<tg-6J>/Cacna1a<tg-6J>; Cacna1a<Wb>/Cacna1a<Wb> PMID:17376154; Cacna1a<Tg-5J>/Cacna1a<Tg-5J> PMID:18597946; 2 more
- Cacna1h: Cacna1h<tm1Kcam>/Cacna1h<tm1Kcam> PMID:14631046
- Cacna2d2: Cacna2d2<ent>/Cacna2d2<ent> PMID:14660671; Cacna2d2<du-3J>/Cacna2d2<du-3J>; Cacna2d2<du>/Cacna2d2<du>; 1 more
- Cacnb4: Cacnb4<lh-3J>/Cacnb4<lh-3J>; Cacnb4<lh-4J>/Cacnb4<lh-4J>
- Cacng2: Cacng2<stg>/Cacng2<stg> PMID:2289471
- Cadm1: Cadm1<Gt(Ayu21-W34)Imeg>/Cadm1<Gt(Ayu21-W34)Imeg> PMID:22084409
- Calm1: Calm1<em1Gkim>/Calm1<em1Gkim> PMID:30322141; Calm1<em1Allg>/Calm1<+> PMID:37589122
- Camk2b: Camk2b<tm1.1Ics>/Camk2b<tm1.1Ics> PMID:25127391
- Camsap2: Camsap2<tm1Ltm>/Camsap2<tm1Ltm> PMID:30190432
- Camsap3: Camsap3<tm1.1Ltm>/Camsap3<tm1.1Ltm> PMID:26715742
- Camta1: Camta1<tm1.2Eno>/Camta1<tm1.2Eno> PMID:25049392
- Cant1: Cant1<tm1.1Aros>/Cant1<tm1.1Aros> PMID:30439444; Cant1<tm1.2Aros>/Cant1<tm1.2Aros> PMID:30439444
- Canx: Canx<tm1Den>/Canx<tm1Den> PMID:12370287; Canx<tm1.1Den>/Canx<tm1.1Den> PMID:12370287; Canx<Gt(KST286)Byg>/Canx<Gt(KST286)Byg> PMID:20400506
- Capn5: Capn5<tm1Nde>/Capn5<tm1Nde> PMID:14749380
- Card14: Card14<em9Lutzy>/Card14<em9Lutzy> PMID:29689250
- Cask (calcium/calmodulin dependent serine protein kinase): Cask<tm1Sud>/Cask<tm1Sud> PMID:17287346
- Casp3 (caspase 3): Casp3<tm1Flv>/Casp3<tm1Flv> PMID:8934524
- Casp9: Casp9<tm1Mak>/Casp9<tm1Mak> PMID:9708736
- Casr: Casr<tm1Ces>/Casr<tm1Ces> PMID:11517179; Casr<BCH002>/Casr<BCH002> PMID:22527485; Casr<BCH007>/Casr<BCH007> PMID:22527485
- Cbfa2t2: Cbfa2t2<tm1Swh>/Cbfa2t2<tm1Swh> PMID:16227606
- Cbll: Cbll<Tg(Alb-KL)7-2Mhos>/Cbll<Tg(Alb-KL)7-2Mhos> PMID:16039563
- Cbs: Cbs<tm1Unc>/Cbs<tm1Unc> PMID:15386278; Cbs<tm1Unc>/Cbs<tm1Unc> PMID:15622513
- Cby1: Cby1<tm1Ktkm>/Cby1<tm1Ktkm> PMID:19364920
- Ccdc154: Ccdc154<ntl>/Ccdc154<ntl> PMID:20121924
- Ccnd1: Ccnd1<tm1Dsn>/Ccnd1<tm1Dsn> PMID:7557388
- Ccp110: Ccp110<tm1.2Asw>/Ccp110<tm1.2Asw> PMID:26965371
- Ccr10: Ccr10/Cntnap1<tm1Bhat>/Ccr10/Cntnap1<tm1Bhat> PMID:11395000
- Cd36: Cd36<tm1Mfe>/Cd36<tm1Mfe> PMID:17440173
- Cd74: Cd74<tm1Liz>/Cd74<tm1Liz> PMID:8098731
- Cdk2: Cdk2<tm1Kald>/Cdk2<tm1Kald> PMID:14561402
- Cdk4: Cdk4<tm1Kiyo>/Cdk4<tm1Kiyo> PMID:10490638; Cdk4<tm1Bbd>/Cdk4<tm1Bbd> PMID:10319860
- Cdk5rap2: Cdk5rap2<an>/Cdk5rap2<an> PMID:4596202; Cdk5rap2<an>/Cdk5rap2<an> PMID:20460369
- Cdkn1c (cyclin dependent kinase inhibitor 1C): Cdkn1c<tm1Kat>/Cdkn1c<tm1Kat> PMID:10731669
- Cdon: Cdon<tm1Rsk>/Cdon<tm1Rsk> PMID:12620190; Cdon<tm2Rsk>/Cdon<tm2Rsk> PMID:12620190
- Cdx2: Cdx2<tm1Mmt>/Cdx2<+> PMID:10383162
- Cebpa: Cebpa<tm1Kgx>/Cebpa<tm1Kgx> PMID:8798745
- Celf1: Celf1<tm1Cba>/Celf1<tm1Cba> PMID:17130239
- Celf4: Celf4<Ff>/Celf4<+> PMID:17677002; Celf4<Ff>/Celf4<Ff> PMID:17677002; Celf4<tm1.2Frk>/Celf4<tm1.2Frk> PMID:21745337
- Celsr1: Celsr1<ctb-2J>/Celsr1<ctb-2J>; Celsr1<ctb>/Celsr1<ctb>
- Cep290: Cep290<tm1.1Jgg>/Cep290<tm1.1Jgg> PMID:21623382; Cep290<tm1.1Jgg>/Cep290<tm1.1Jgg>
- Cers1: Cers1<fln>/Cers1<fln> PMID:21625621
- Cfap45: Cfap45<em1Hmd>/Cfap45<em1Hmd> PMID:33139725
- Cfap65 (cilia and flagella associated protein 65): Cfap65<em1Yqt>/Cfap65<em1Yqt> PMID:34231842
- Cfh: Cfh<tm1.1Song>/Cfh<tm1.1Song> PMID:28057640
- Cfl2: Cfl2<tm1.1Itl>/Cfl2<tm1.1Itl> PMID:22343409
- Cftr (CF transmembrane conductance regulator): Cftr<tm1Unc>/Cftr<tm1Unc> PMID:1380723; Cftr<tm1Kth>/Cftr<tm1Kth> PMID:7560099; Cftr<tm3Bay>/Cftr<tm3Bay> PMID:7482032; 2 more
- Cga: Cga<tm1Sac>/Cga<tm1Sac> PMID:7544315
- Chchd10 (coiled-coil-helix-coiled-coil-helix domain containing 10): Chchd10<em3Dpn>/Chchd10<em3Dpn> PMID:35700042
- Chd1l: Chd1l<Gt(E305F08)Wrst>/Chd1l<Gt(E305F08)Wrst> PMID:33333017
- Chd2: Chd2<Gt(RRBO46)Byg>/Chd2<+> PMID:19137022; Chd2<Gt(RRBO46)Byg>/Chd2<+> PMID:18386809; Chd2<Gt(RRBO46)Byg>/Chd2<Gt(RRBO46)Byg> PMID:18386809
- Chd7: Chd7<Todo>/Chd7<+> PMID:11919684; Chd7<Mt>/Chd7<+> PMID:11919684; Chd7<Lda>/Chd7<+> PMID:11919684; 7 more
- Chn1: Chn1<tm1.1Abet>/Chn1<tm1.1Abet> PMID:17785182; Chn1<tm2Abet>/Chn1<tm2Abet> PMID:17785182
- Chrd: Chrd<tm1Emdr>/Chrd<tm1Emdr> PMID:12810603
- Chrm3: Chrm3<tm1Mmt>/Chrm3<tm1Mmt> PMID:10944224
- Chrna3: Chrna3<tm1.1Hwrt>/Chrna3<tm1.1Hwrt> PMID:20128845
- Chsy1: Chsy1<skt>/Chsy1<tm1Lex> PMID:31754016
- Chy9: Chy9/Chy9<+>
- Cic: Cic<Gt(XE565)Byg>/Cic<Gt(XE565)Byg> PMID:22014525
- Cisd2: Cisd2<tm1Tfts>/Cisd2<tm1Tfts> PMID:19451219
- Ciz1 (CDKN1A interacting zinc finger protein 1): Ciz1<Gt(IST13830B6)Tigm>/Ciz1<Gt(IST13830B6)Tigm> PMID:27163549
- Ckap5 (cytoskeleton associated protein 5): Ckap5<TgTn(sb-cHS4,Tyr)2320F-1Ove>/Ckap5<TgTn(sb-cHS4,Tyr)2320F-1Ove>
- cla (clasper): cla/cla
- Clcn1: Clcn1<adr-mto8J>/Clcn1<adr-mto8J>; Clcn1<adr-mto9J>/Clcn1<adr-mto9J>; Clcn1<m1Btlr>/Clcn1<m1Btlr> PMID:34142127; 1 more
- Clcn7: Clcn7<tm1Tjj>/Clcn7<tm1Tjj> PMID:11207362; Clcn7<tm2Tjj>/Clcn7<tm2Tjj> PMID:11207362; Clcn7<tm1.1Teti>/Clcn7<tm1.1Teti> PMID:24185277; 2 more
- Cldn7: Cldn7<tm1Yche>/Cldn7<tm1Yche> PMID:19759267
- Clec16a: Clec16a<curt>/Clec16a<curt>
- Clic5: Clic5<jbg>/Clic5<jbg> PMID:20357015
- Clmp: Clmp<tm1Lex>/Clmp<tm1Lex>
- Clps: Clps<tm1Lowe>/Clps<tm1Lowe> PMID:11751900
- cls: cls/cls
- Cngb1: Cngb1<tm1.1Biel>/Cngb1<tm1.1Biel> PMID:15634774
- Cnpy2: Cnpy2<tm1.2Zhli>/Cnpy2<tm1.2Zhli> PMID:28869608
- Cnpy3: Cnpy3<tm1Kmiy>/Cnpy3<tm1Kmiy> PMID:17998391
- Cntn1: Cntn1<tm1Brns>/Cntn1<tm1Brns> PMID:10595523; Cntn1<usl>/Cntn1<usl>
- Cntnap1: Ccr10/Cntnap1<tm1Bhat>/Ccr10/Cntnap1<tm1Bhat> PMID:11395000; Cntnap1<tm1Bhat>/Cntnap1<tm1Bhat> PMID:16551741; Cntnap1<shm>/Cntnap1<shm> PMID:19816196; 2 more
- Cntnap2: Cntnap2<tm1Pele>/Cntnap2<tm1Pele> PMID:12963709
- cod: cod/cod
- Col11a2 (collagen, type XI, alpha 2): Col11a2<tm1Mne>/Col11a2<tm1Mne> PMID:11668593
- Col17a1: Col17a1<tm1Tiin>/Col17a1<tm1Tiin> PMID:22457199
- Col1a1: Col1a1<tm1.1Jcm>/Col1a1<+> PMID:10608859; Col1a1<Aga2>/Col1a1<+> PMID:18248096; Col1a1<M1Jrt>/Col1a1<+> PMID:24443344
- Col1a2: Col1a2<oim>/Col1a2<oim> PMID:8446583
- Col2a1: Col2a1<tm1Prc>/Col2a1<tm1Prc> PMID:7590256; Col2a1<tm1Prc>/Col2a1<+> PMID:7590256; Col2a1<tm1(SOX9)Crm>/Col2a1<+> PMID:15132997; 2 more
- Col3a1: Col3a1<tm1Jae>/Col3a1<tm1Jae> PMID:9050868
- Col4a1: Col4a1<Bru>/Col4a1<+>; Col4a1<Svc>/Col4a1<+> PMID:11929848; Col4a1<deltaex40>/Col4a1<+> PMID:15905400
- Col4a4: Col4a4<bwk>/Col4a4<bwk> PMID:24522496
- Col5a2: Col5a2<tm1Rmz>/Col5a2<tm1Rmz> PMID:7704020
- Col6a1: Col6a1<tm1Sngi>/Col6a1<tm1Sngi> PMID:28043812
- Colq: Colq<tm1Jrs>/Colq<tm1Jrs> PMID:10087275; Colq<tm2Jrs>/Colq<tm2Jrs> PMID:10087275
- Cops5: Cops5<tm1Jka>/Cops5<+> PMID:15299027
- Coq9 (coenzyme Q9): Coq9<tm1.1Lcl>/Coq9<tm1.1Lcl> PMID:23255162
- Cpap: Cpap<tm1a(EUCOMM)Wtsi>/Cpap<tm1a(EUCOMM)Wtsi> PMID:23166506
- Cpeb4: Cpeb4<tm1a(EUCOMM)Wtsi>/Cpeb4<tm1a(EUCOMM)Wtsi> PMID:27381259
- Cplx1: Cplx1<tm2Bros>/Cplx1<tm2Bros> PMID:18577553
- Crebbp: Crebbp<tm1.1Ltz>/Crebbp<+> PMID:15452871; Crebbp<tm1Pkb>/Crebbp<tm1Pkb> PMID:12384703; Crebbp<tm2Pkb>/Crebbp<tm2Pkb> PMID:26730956
- Crebrf: Crebrf<Gt(YHD319)Byg>/Crebrf<Gt(YHD319)Byg> PMID:23071095
- crf1: crf1/crf1 PMID:12955145
- crf10: crf10/crf10 PMID:12955145
- crf13: crf13/crf13 PMID:12955145
- crf16: crf16/crf16 PMID:12955145
- crf17: crf17/crf17 PMID:12955145
- crf19: crf19/crf19 PMID:12955145
- crf2: crf2/crf2 PMID:12955145
- crf23: crf23/crf23 PMID:12955145
- crf26: crf26/crf26
- crf3: crf3/crf3 PMID:12955145
- crf6: crf6/crf6 PMID:12955145
- crf7: crf7/crf7 PMID:12955145
- Csf2: Csf2<tm1Ard>/Csf2<tm1Ard> PMID:9915988
- Csgalnact1: Csgalnact1<tm1.1Migar>/Csgalnact1<tm1.1Migar> PMID:30459452
- Csnk2a1: Csnk2a1<tm1Dcs>/Csnk2a1<tm1Dcs> PMID:17954558
- Cst6: Cst6<ichq>/Cst6<+> PMID:9212754
- Ctbp1 (C-terminal binding protein 1): Ctbp1<tm1Sor>/Ctbp1<tm1Sor> PMID:12101226
- Ctc1: Ctc1<tm1.1Schg>/Ctc1<tm1.1Schg> PMID:22531781
- Ctnnb1: Ctnnb1<tm1(Nfkbia)Rsu>/Ctnnb1<+> PMID:11585809
- Ctsa: Ctsa<tm1Adz>/Ctsa<tm1Adz> PMID:7590240
- Ctsl: Ctsl<nkt>/Ctsl<nkt> PMID:12163394
- Cul3: Cul3<em1Limi>/Cul3<+> PMID:33727673
- Cul4b: Cul4b<tm1.1Yxg>/Cul4b<+> PMID:22606329
- Cux1 (cut-like homeobox 1): Cux1<tm1Rhsc>/Cux1<tm1Rhsc> PMID:11739170
- Cxcl1: gro/gro PMID:12955145
- Cxcl2: gro2/gro2 PMID:12955145
- Cxcr2 (C-X-C motif chemokine receptor 2): Cxcr2<tm1Mwm>/Cxcr2<tm1Mwm> PMID:16094689
- Cxcr4: Cxcr4<tm1Qma>/Cxcr4<tm1Qma> PMID:9689100
- Cyp24a1: Cyp24a1<tm1Star>/Cyp24a1<tm1Star> PMID:10875271
- Cyp27b1: Cyp27b1<tm1Star>/Cyp27b1<tm1Star> PMID:11416036; Cyp27b1<tm1Star>/Cyp27b1<tm1Star> PMID:15102089
- Cys1: Cys1<cpk>/Cys1<cpk> PMID:11004214
- da: da/da
- Dab1: Dab1<scm-3J>/Dab1<scm-3J>; Dab1<scm>/Dab1<scm> PMID:8875886; Dab1<scm-4J>/Dab1<scm-4J>; 1 more
- Dazap1: Dazap1<tm1Pyen>/Dazap1<tm1Pyen> PMID:18669443
- Dbf: Dbf/Dbf<+> PMID:9062079
- Dbh: Dbh<tm1Rpa>/Dbh<tm1Rpa> PMID:7715704
- Dclre1c: Dclre1c<m3Btlr>/Dclre1c<m3Btlr>
- Dcun1d1: Dcun1d1<Gt(RRR261)Byg>/Dcun1d1<Gt(RRR261)Byg> PMID:21247897
- Dcx: Dcx<tm1Caw>/Y PMID:12196578
- Ddb2: Ddb2<tm1Linn>/Ddb2<tm1Linn> PMID:14769931
- Ddc: Ddc<tm1.1Nwlh>/Ddc<tm1.1Nwlh> PMID:23275025
- Ddr2: Ddr2<tm1Kln>/Ddr2<tm1Kln> PMID:11375938; Ddr2<m1Anu>/Ddr2<m1Anu>; Ddr2<tm1a(EUCOMM)Wtsi>/Ddr2<tm1a(EUCOMM)Wtsi> PMID:27264173; 1 more
- dds: dds/dds
- Ddx10: Ddx10<m1J>/Ddx10<m1J> PMID:26234751
- Ddx46: Ddx46<em1Caox>/Ddx46<+> PMID:28846086
- Degs1: Degs1<Gt(OST368559)Lex>/Degs1<Gt(OST368559)Lex> PMID:17339025
- Del(7Ube3a-Snrpn)1Alb: Del(7Ube3a-Snrpn)1Alb/+ PMID:10400982
- Dfb: Dfb/Dfb<+>
- Dgat2: Dgat2<tm1Far>/Dgat2<tm1Far> PMID:14668353; Dgat2<tm1Lex>/Dgat2<tm1Lex>
- Dguok: Dguok<tm1.1Anka>/Dguok<tm1.1Anka> PMID:31127938
- Dhcr24: Dhcr24<tm1Lex>/Dhcr24<tm1Lex> PMID:14684813
- Disc1: Disc1<tm1(DISC1/DISC1FP1,DISC1FP1/DISC1,DISC1)Xzho>/Disc1<del> PMID:24908665
- Dlg1: Dlg1<Gt(gt1.8geo)1Ber>/Dlg1<Gt(gt1.8geo)1Ber> PMID:11238884
- Dlg4: Dlg4<tm1Grnt>/Dlg4<tm1Grnt> PMID:9853749; Dlg4<tm1.1Tdoi>/Dlg4<tm1.1Tdoi> PMID:23268962
- Dlk1: Dlk1<tm1Srba>/Dlk1<tm1Srba> PMID:18513163; Dlk1<tm1.2Jvs>/Dlk1<+> PMID:23059197
- Dlx1: Dlx1<tm1Jlr>/Dlx1<tm1Jlr> PMID:9187081
- Dlx5: Dlx5<tm1Jlr>/Dlx5<tm1Jlr> PMID:10433912
- dm (diminutive): dm/dm
- Dmd: Dmd<mdx>/Dmd<mdx> PMID:26566673
- dmpy: dmpy/dmpy PMID:7328306
- Dmrta2: Dmrta2<tm1Ejbd>/Dmrta2<tm1Ejbd> PMID:22923088
- Dnaaf2: Dnaaf2<tm1.1Mkis>/Dnaaf2<tm1.1Mkis> PMID:23525783
- Dnaaf5: Dnaaf5<em1Slb>/Dnaaf5<em2Slb> PMID:37104040
- Dnajc3 (DnaJ heat shock protein family (Hsp40) member C3): Dnajc3<tm8663Wcl>/Dnajc3<tm8663Wcl> PMID:15793246
- Dnajc30 (DnaJ heat shock protein family (Hsp40) member C30): Dnajc30<tm1(KOMP)Vlcg>/Dnajc30<tm1(KOMP)Vlcg> PMID:30318146
- Dnajc5: Dnajc5<tm1Sud>/Dnajc5<tm1Sud> PMID:16269331
- Dnmt3a: Dnmt3a<tm1.1Jae>/Dnmt3a<tm1.1Jae> PMID:17477386
- Dnmt3b: Dnmt3b<tm1.1Ics>/Dnmt3b<tm2.1Ics> PMID:20439742
- Donson: Donson<em1Anpj>/Donson<em1Anpj> PMID:37590370
- Dpcd: Dpcd/Poll<Gt(OST280355)Lex>/Dpcd/Poll<Gt(OST280355)Lex> PMID:20080492
- Dph1: Dph1<tm2Bhr>/Dph1<tm2Bhr> PMID:24895408
- Drc1: Drc1<em1Mngx>/Drc1<em1Mngx> PMID:34169321; Drc1<em2Mngx>/Drc1<em2Mngx> PMID:34169321
- Drc2 (dynein regulatory complex subunit 2): Ccdc65<em11Gpt>/Ccdc65<em11Gpt> PMID:35844805
- Drd1: Drd1<tm1Jcd>/Drd1<tm1Jcd> PMID:10585522; Drd1<tm1(cre)Rpa>/Drd1<tm1(cre)Rpa> PMID:18615733; Drd1<tm1Stl>/Drd1<tm1Stl> PMID:7954836
- Drd2: Drd2<tm1Schm>/Drd2<tm1Schm> PMID:10391470
- Drg2 (developmentally regulated GTP binding protein 2): Drg2<tm1Jgwp>/Drg2<tm1Jgwp> PMID:31861806
- Dsg3: Dsg3<bal>/Dsg3<bal>; Dsg3<tm1Stan>/Dsg3<tm1Stan> PMID:9166409; Dsg3<sqk>/Dsg3<sqk> PMID:25542773
- Dsg4: Dsg4<lah-J>/Dsg4<lah-J> PMID:10839719; Dsg4<arm>/Dsg4<arm>
- Dst: Dst<dt-37J>/Dst<dt-37J>; Dst<dt-38J>/Dst<dt-38J>
- Duox2: Duox2<thyd>/Duox2<thyd> PMID:17440044; Duox2<m1Btlr>/Duox2<m1Btlr> PMID:33905568; Duox2<em1Btlr>/Duox2<em1Btlr> PMID:33905568
- dwt: dwt/dwt
- Dync1h1 (dynein cytoplasmic 1 heavy chain 1): Dync1h1<tm1.1Ics>/Dync1h1<+> PMID:36933672
- Dyrk1a: Dyrk1a<tm1Mla>/Dyrk1a<+> PMID:12192061
- E2f4: E2f4<tm1Lees>/E2f4<tm1Lees> PMID:10983976; E2f4<tm1Jrn>/E2f4<tm1Jrn> PMID:10983977
- Ebf1: Ebf1<tm1Rug>/Ebf1<tm1Rug> PMID:7542362; Ebf1<tm1Rug>/Ebf1<tm1Rug> PMID:19130908
- Ebf2: Ebf2<tm2.1(Zfp423)Reed>/Ebf2<+> PMID:17521568
- Ebp: Ebp<Td>/Ebp<+>; Ebp<Td-ho>/Ebp<+> PMID:9250864
- Edaradd: Edaradd<cr-2Btlr>/Edaradd<cr-2Btlr>
- Edn2: Edn2<tm1Ywa>/Edn2<tm1Ywa> PMID:23676500; Edn2<tm1.2Nat>/Edn2<tm1.2Nat> PMID:24043815; Edn2<tm1Ywa>/Edn2<tm1Ywa> PMID:24763822
- Ednra: Ednra<m1Mhda>/Ednra<m1Mhda> PMID:27671791
- Ednrb: Ednrb<s-13Pub>/Ednrb<+>; Ednrb<s>/Ednrb<s-13Pub>; Ednrb<s-17Pub>/Ednrb<+>; 45 more
- Efemp1: Efemp1<tm2Lmar>/Efemp1<tm2Lmar> PMID:17872905
- Egfr: Egfr<wa2>/Egfr<wa2>; Egfr<tm1Rdk>/Egfr<tm1Rdk> PMID:7630400; Egfr<tm2(EGFR)Wag>/Egfr<tm2(EGFR)Wag> PMID:12925580
- Egr1: Egr1<tm1Pch>/Egr1<tm1Pch> PMID:9440815
- Egr2: Egr2<tm1Grid>/Egr2<tm1Grid> PMID:8224839; Egr2<tm1Jmi>/Egr2<tm1Jmi> PMID:15695336; Egr2<tm4Pch>/Egr2<tm4Pch> PMID:18524893
- Ehd1: Ehd1<tm1.2Haba>/Ehd1<tm1.2Haba> PMID:20359371
- Eif2ak3: Eif2ak3<tm1Drc>/Eif2ak3<tm1Drc> PMID:11997520
- Eif4h: Eif4h<Gt(Ex279)Byg>/Eif4h<Gt(Ex279)Byg> PMID:22234171
- Elf3: Elf3<tm1Pjh>/Elf3<tm1Pjh> PMID:11984530
- Elp1: Elp1<tm1.2Id>/Elp1<tm1.2Id> PMID:22922231
- Eml1: Eml1<heco>/Eml1<heco> PMID:18562329
- En1: En1<tm1Alj>/En1<tm1Alj> PMID:12832534
- Enah: Enah<tm1Fbg>/Enah<tm1Fbg> PMID:10069337
- Ep300: Ep300<tm1Reck>/Ep300<+> PMID:14517255; Ep300<tm1Pkb>/Ep300<tm1Pkb> PMID:12384703
- Epcam: Epcam<tm1.2Msiv>/Epcam<tm1.2Msiv> PMID:24337010
- epi (exocrine pancreatic insufficiency): epi/? PMID:4782672
- Eps15l1: Eps15l1<tm1.1Noff>/Eps15l1<tm1.1Noff> PMID:30692166
- Ercc1: Ercc1<tm1Jhjh>/Ercc1<tm1Jhjh> PMID:9197240; Ercc1<tm2Jhjh>/Ercc1<tm2Jhjh> PMID:9197240; Ercc1<tm1Jhjh>/Ercc1<tm1Jhjh> PMID:22701168
- Ercc2: Ercc2<Mhdarco15>/Ercc2<Mhdarco15> PMID:25951169
- Eri1: Eri1<tm1.2Anse>/Eri1<tm1.2Anse> PMID:18438418
- Esx1: Esx1<tm1Bhr>/Esx1<tm1Bhr> PMID:9806555; Esx1<tm1Bhr>/Y PMID:9806555; Esx1<tm1Bhr>/Esx1<+> PMID:9806555
- Etv1: Etv1<tm1Tmj>/Etv1<+> PMID:11891988; Etv1<tm2Tmj>/Etv1<+> PMID:11891988
- Evc: Evc<tm1Jago>/Evc<tm1Jago> PMID:17660199
- f: f/f
- f11ex: f11ex/f11ex PMID:15755804
- Fancb: Fancb<em1Shnk>/Fancb<em1Shnk> PMID:26123487
- Fancd2: Fancd2<em1Tzh>/Fancd2<em1Tzh> PMID:31078270
- Fanci: Fanci<tm1.1Itl>/Fanci<tm1.1Itl> PMID:31219578
- Fbln1: Fbln1<tm1Tmpl>/Fbln1<tm1Tmpl> PMID:11564885
- Fbn2: Fbn2<mz>/Fbn2<mz> PMID:20161761
- Fbxl20 (F-box and leucine-rich repeat protein 20): Fbxl20<tm1Seto>/Fbxl20<tm1Seto> PMID:17803915
- Fbxo11: Fbxo11<Jf>/Fbxo11<+> PMID:12943368
- Fech: Fech<m1Pas>/Fech<tm1.1(FECH*)Emi> PMID:28093505
- Fgf23: Fgf23<tm1Tyam>/Fgf23<tm1Tyam> PMID:14966565; Fgf23<tm1Blan>/Fgf23<tm1Blan> PMID:21427221
- Fgfr1: Fgfr1<tm2.1Cxd>/Fgfr1<tm2.1Cxd> PMID:10942429
- Fgfr2 (fibroblast growth factor receptor 2): Fgfr2<tm1.1Dsn>/Fgfr2<tm1.1Dsn> PMID:10631169; Fgfr2<tm2.3Dsn>/Fgfr2<+> PMID:11274405; Fgfr2<tm3.1Lni>/Fgfr2<tm3.1Lni> PMID:12135917; 1 more
- Fgfr3: Fgfr3<tm1Cxd>/Fgfr3<+> PMID:9887329; Fgfr3<tm1Led>/Fgfr3<tm1Led> PMID:8601314; Fgfr3<tm1.1Aomw>/Fgfr3<tm1.1Aomw> PMID:19086028; 2 more
- Fgl2: Fgl2<tm1Pam>/Fgl2<tm1Pam> PMID:18097026
- Fig4: Fig4<plt1>/Fig4<plt1> PMID:17572665
- fit4: fit4<1R>/fit4<1R>
- fit5: fit5<1R>/fit5<1R>
- Fitm2: fit2<1R>/fit2<1R> PMID:11792855
- Fkbp8: Fkbp8<tm1Kei>/Fkbp8<tm1Kei> PMID:18459960
- fl: fl/fl
- Flg: Flg<ft>/Flg<ft> PMID:4557539
- Flnb: Flnb<Gt(RRF239)Byg>/Flnb<Gt(RRF239)Byg> PMID:17635842; Flnb<Gt(XD076)Byg>/Flnb<Gt(XD076)Byg> PMID:17606870
- Flvcr1: Flvcr1<tm1.1Jlab>/Flvcr1<tm1.1Jlab> PMID:18258918
- Fos: Fos<tm1Pa>/Fos<tm1Pa> PMID:1423615; Fos<tm1Wag>/Fos<tm1Wag> PMID:11069886; Fos<tm1Wag>/Fos<tm2(Fosl1)Wag> PMID:11069886
- Fosb: Fosb<tm1Meg>/Fosb<tm1Meg> PMID:8706134
- Fosl2: Fosl2<tm2.1Wag>/Fosl2<tm2.1Wag> PMID:17607691
- Foxa2: Foxa2<tm1Jrt>/Foxa2<+> PMID:8069909
- Foxb1: Foxb1<tm1Blh>/Foxb1<tm1Blh> PMID:9118797; Foxb1<tm1Pgr>/Foxb1<tm1Pgr> PMID:9409663; Foxb1<tm1Sli>/Foxb1<tm1Sli> PMID:9136764
- Foxf2: Foxf2<W174R>/Foxf2<W174R> PMID:22022403
- Foxk1 (forkhead box K1): Foxk1<tm1Djg>/Foxk1<tm1Djg> PMID:10792059
- Foxl1: Foxl1<tm1Hfk>/Foxl1<tm1Hfk> PMID:11162636
- Foxn1: Foxn1<nu>/Foxn1<nu> PMID:5980117; Foxn1<nu-2J>/Foxn1<nu-2J>
- Foxn3: Foxn3<Gt(XE749)Byg>/Foxn3<Gt(XE749)Byg> PMID:20691664
- Foxp2: Foxp2<tm1Momo>/Foxp2<tm1Momo> PMID:18287060
- Foxp3 (forkhead box P3): Foxp3<tm1.1Ayr>/Y PMID:12612578; Foxp3<sf>/Y PMID:16590412; Foxp3<sf>/Y PMID:2053595; 3 more
- Fras1: Fras1<rdf>/Fras1<rdf> PMID:26813283
- frg: frg/frg
- Frrs1l: Frrs1l<tm1b(EUCOMM)Hmgu>/Frrs1l<tm1b(EUCOMM)Hmgu> PMID:30692144
- Fscn1: Fscn1<Gt(OST124903)Lex>/Fscn1<Gt(OST124903)Lex> PMID:19343791
- Fus: Fus<tm1(DDIT3)Dron>/Fus<tm1(DDIT3)Dron> PMID:10654943
- Fxyd4: Fxyd4<tm1Grt>/Fxyd4<tm1Grt> PMID:12167609
- Fzd2: Fzd2<tm1.1Nat>/Fzd2<tm1.1Nat> PMID:20940229
- G6pc1: G6pc1<em1Jyc>/G6pc1<em1Jyc> PMID:33359667
- Gabrb1: Gabrb1<m1Qnma>/Gabrb1<+> PMID:24281383; Gabrb1<m2Qnma>/Gabrb1<+> PMID:24281383
- Gabrb3: Gabrb3<tm1Geh>/Gabrb3<tm1Geh> PMID:9108119
- Galc: Galc<twi-5J>/Galc<twi-5J> PMID:23620143; Galc<twi>/Galc<twi>; Galc<twi>/Galc<twi-3J>; 2 more
- Galnt11: Galnt11<tm1Kgth>/Galnt11<tm1Kgth> PMID:31740596
- Gars1: Gars1<Nmf249>/Gars1<+>
- Gata2: Gata2<tm2(Gata2)Jeng>/Gata2<tm2(Gata2)Jeng> PMID:18233958
- Gata3: Gata3<jal>/Gata3<jal>
- Gba1 (glucosylceramidase beta 1): Gba1<tm1.1Smoc>/Gba1<tm1.1Smoc> PMID:35711931
- Gena111: Gena111/Gena111<+>
- Gena115: Gena115/Gena115<+>
- Gena140: Gena140/Gena140<+>
- Gena15: Gena15/Gena15<+>
- Gena155: Gena155/Gena155<+>

Identifier: MP:0001265
Synonyms: decreased size; reduced body size; reduced size; runt; runted; runting
Parent terms: is a abnormal body size
Child terms with annotated genes: decreased body height (26); decreased body length (478); decreased body weight (1953); disproportionate dwarf (54); proportional dwarf (25); thin body (8)
